AGPAT4
Homo sapiens, miEAA, NPInter mature

microRNAs (11):
- hsa-miR-1915-3p
- hsa-miR-211-5p
- hsa-miR-4323
- hsa-miR-877-3p
- hsa-miR-4282
- hsa-miR-33a-3p
- hsa-miR-216a-3p
- hsa-miR-204-5p
- hsa-miR-588
- hsa-miR-4292
- hsa-miR-4252
